kp vs wt 1.5FC up-reg
Homo sapiens, Enrichr library Enrichr Users Contributed Lists 2020

Set type: gene lists contributed by users
Resource: https://maayanlab.cloud/Enrichr

Genes (834):
AADACL3 AAR2 ABCA12 ABCA13 ABCB6 ABCC4 ABCC6 ABCG1 ABHD1 ABHD15 ABHD2 ABHD5 ABHD6 ABLIM1 ACACB ACAD11 ACE ACER2 ACOT6 ACOX2 ACP5 ACSL5 ACSM1 ACSM3 ACYP2
ADAMTS8 ADAP2 ADCY2 ADORA1 ADRA2C ADRB2 ADTRP AEN AFAP1L1 AGPAT5 AGXT2 AHNAK AHRR AIF1L ALDH1L2 ALDH2 ALOX5 ALS2CL AMPD3 ANGPTL2 ANK1 ANK3 ANO3 ANXA8 ANXA8L1
AOC2 AP1G2 APAF1 APPL2 AQP11 AQP3 ARFGAP3 ARFGEF2 ARHGAP27 ARHGAP39 ARHGEF4 ARL5C ARMCX6 ARR3 ARRDC2 ARRDC4 ARTN ASS1 ATF3 ATG7 ATP12A ATP1A3 ATP4A ATP6V0B ATP6V1A
ATP6V1E1 ATXN7L1 AVP B2M B4GALT7 BACE2 BAX BHLHE41 BID BIN1 BLVRB BMP8A BMP8B BNIPL BRCA1 BRD8 BRS3 BSPRY C2CD2 C3AR1 CABP4 CACHD1 CACNA1H CACNG6 CALR3
CAMSAP1 CAMSAP3 CARD9 CAT CATSPERB CATSPERD CAV2 CBLN2 CCDC106 CCDC166 CCDC169-SOHLH2 CCDC25 CCL25 CCND1 CCNE1 CCNF CCNG1 CD2 CD247 CD44 CDC42BPG CDC50B CDCP1 CDH1 CDH18
CDK2AP2 CDKN1A CDKN1C CDKN2A CEACAM16 CELA3A CELA3B CELF5 CENPT CEP76 CGNL1 CGREF1 CHAC1 CHAF1B CHD7 CHGA CHN2 CHST11 CIMIP4 CKB CLEC16A CLIC3 CLN8 CLPX CLUH
CMA1 CMBL CMTM8 CNDP2 CNTN6 COL15A1 COL20A1 COL7A1 CORO2A CORO6 CPEB2 CPOX CRB3 CRCT1 CRIP2 CRYM CSF3 CST6 CTSD CXCL12 CYBRD1 CYP27A1 CYP39A1 DACT2 DAPK1
DCLK1 DDIT3 DDX19B DDX56 DEFA5 DENND2C DENND2D DESI1 DFFB DHFR DHFR2 DHH DHX37 DHX38 DISP2 DIXDC1 DLG5 DMBT1 DMKN DMRTC2 DNA2 DNAJB6 DNAJC9 DNASE1L1 DNM1
DOK2 DOK3 DOK7 DPP7 DRAM1 DSC3 DSP DUSP18 DYRK3 EDARADD EEPD1 EFCAB8 EFCAB9 EFNB3 EHD3 EIF2S2 EIF6 ELL2 ELMO1 ELP5 EMB ENO3 ENTPD6 EOMES EPHA2
EPPK1 ERMN ERRFI1 ESRP1 EVA1C EXOC7 FABP4 FAM107B FAM135B FAM20B FAM20C FAM221A FAM53B FANCI FASTKD5 FBLN2 FBXL22 FBXO32 FBXW7 FEM1B FEN1 FFAR3 FGF1 FGL1 FITM2
FKBP5 FOSL1 FOXA2 FOXO3 FOXQ1 FRMD4A FSTL3 FSTL4 FUCA2 FXYD5 FXYD6 FXYD6P3 GABRE GABRP GAL3ST2 GALNT12 GAN GAS7 GCH1 GCHFR GCLC GCM1 GCNT2 GCOM1 GCSH
GDF15 GDF3 GDNF GFPT1 GLA GLRX GML GNA13 GNAL GNB1L GNPTG GNS GPATCH3 GPC1 GPD1 GPR137B GPR4 GPR42 GPRC5C GPX4 GREM1 GRHL3 GRIA4 GRIK4 GRIP1
GRM4 GRN GRPEL1 GSR GSS GSTA1 GSTA2 GSTA3 GSTA5 GSTM1 GSTM3 GSTM5 GSTO1 GSTO2 GSTP1 HAT1 HAUS4 HAUS8 HERPUD1 HIGD1A HILPDA HINT1 HK2 HK3 HMGA1
HMGCLL1 HMOX1 HOGA1 HOXC9 HP HPGD HPR HPSE HRNR HS3ST2 HS6ST1 HSD17B11 HSD17B13 HSD17B2 HSPA12A HSPA1A HTR6 HYAL1 ICAM4 IFI30 IFI35 IFRD1 IGF2R IGFBP4 IGSF11
IGSF5 IL22RA2 IL9R INHBA INPP5J INTS10 INTS3 IQGAP1 IRF7 ISG20 ISLR2 ISM1 ITGA6 ITGB3 ITM2C ITPK1 ITPR3 IVL JAM2 KANK3 KCNB2 KCNC3 KCNH6 KCNJ4 KCNJ5
KCNK4 KCNN4 KDELR3 KIF9 KIFC1 KIRREL3 KLF4 KLHDC4 KLHL26 KLHL30 KLHL31 KNG1 KRT8 KRTAP19-1 KRTAP19-3 KRTAP19-5 KRTAP19-6 KRTAP4-1 KSR1 KSR2 LAD1 LAMP1 LAX1 LCN2 LCP1
LGALS3BP LGALS8 LGI3 LGMN LHFPL2 LHX2 LIN54 LIN7B LMCD1 LONP1 LOXL4 LPIN2 LPL LPXN LRPPRC LRRC20 LRRC25 LRRC30 LRRC38 LRRC39 LRRC8D LSM2 LTF LUC7L2 LURAP1L
LYNX1 LYNX1-SLURP2 LYPD6 LZTS1 MAP3K13 MAP3K14 MAPK15 MAPT MASP2 MATN4 MBP MCM3 MCOLN1 ME1 ME3 MEFV MEGF10 MESP2 METRN MFHAS1 MFSD11 MFSD12 MFSD2B MGAT4B MGAT5
MICALL2 MIMS2 MKRN1 MKRN4P MLKL MLPH MLXIPL MMEL1 MOCOS MPP7 MRO MRPL45 MRPS18A MRS2 MSANTD1 MTFP1 MTHFD2 MTMR14 MTOR MTUS2 MUC20 MXD1 MYBPC1 MYZAP NAA16
NADK NAGS NANS NAPSA NCAM1 NECAP1 NEFL NETO1 NEU1 NFATC2 NFU1 NGFR NHP2 NID1 NIPAL1 NKAP NLRC5 NMT2 NOL4 NOL6 NOS1 NOTCH1 NOTCH3 NOX4 NPHP4
NPPB NPY NQO1 NR0B2 NT5E NUAK1 NUDT17 NUDT22 NUP210 NYAP1 NYX OCLN ODC1 OGDHL OPRD1 OPTN OSBP2 OSGIN1 OSTM1 OTP OTUD3 P2RX7 P2RY2 PAFAH2 PARD6G
PARM1 PARP16 PARVB PCDH19 PDE12 PDGFB PDIA2 PDIA6 PDK4 PERP PFKL PFKP PGD PHGDH PHLDA3 PHYHIP PID1 PIK3AP1 PIK3C2G PKP4 PLA2G7 PLAU PLAUR PLBD1 PLCD4
PLD3 PLD4 PLEKHO2 PLK3 PLTP PLXDC1 PMAIP1 PMM1 POLA2 POLR2L POLR2M POR PPAN PPAN-P2RY11 PPIF PPM1H PPP1CC PPP1R14A PPP1R2 PPP1R2B PPP1R2P1 PRDX6 PRELID2 PRG4 PRLR
PROCR PRPS2 PRRG4 PRSS1 PRSS2 PRSS23 PRSS3 PRSS35 PRSS3P2 PRSS57 PRUNE2 PSAP PSMB8 PSMB9 PTGES PTP4A3 PTPN3 PTPN7 PTPRE PTX4 RAB15 RAB31 RAB3C RAB40C RAD23A
RALGAPA2 RALGPS2 RAMP3 RAP1GAP2 RASD2 RBFOX1 RBM38 RD3 RDH13 RELT REV1 RGS7 RHBDD1 RHBDL2 RHOB RHOV RIC3 RIN3 RINL RIPK4 RNF125 RNF19B ROBO3 RORA RPA1
RPRM RPS6KA2 RRAGD RRM2 RSPO3 RTP4 RXRG S100A7 S100A7A S100A7P3 S1PR3 SAC3D1 SAXO4 SBK2 SBSN SCLY SCN1B SCRN1 SDR9C7 SEC24A SEMA3G SEMA4G SEMA7A SERINC3 SERPINI1
SFMBT1 SGK1 SGPP2 SH2B2 SH2D4B SH3PXD2B SH3TC1 SHC2 SIT1 SLC12A7 SLC16A6 SLC22A23 SLC23A2 SLC25A10 SLC25A30 SLC25A33 SLC25A37 SLC25A42 SLC26A9 SLC27A3 SLC29A1 SLC29A4 SLC2A1 SLC35G1 SLC35G2
SLC37A2 SLC38A6 SLC39A4 SLC40A1 SLC43A3 SLC4A11 SLC4A5 SLC5A11 SLC5A3 SLC5A5 SLC6A1 SLC6A12 SLC6A9 SLC7A5 SLCO2A1 SMARCA1 SMOX SMPDL3A SNAI2 SNCG SNED1 SNHG11 SNRPN SNURF SOCS1
SOHLH2 SORCS2 SORD SORL1 SP6 SP8 SPHK1 SPINT1 SPNS1 SPRR1A SPTBN5 SQSTM1 SRD5A2 SRXN1 ST14 STC1 STK10 STK38L SVOP SVOPL SYCP3 SYN1 SYNJ2 SYNM SYT10
SYT17 SYT7 SYTL5 TAP1 TAP2 TAS1R2 TBC1D24 TBC1D4 TBKBP1 TBL3 TCF24 TCFL5 TCHH TCIRG1 TDG TDO2 TESC TEX15 TEX2 TFF1 TFRC TGFA TGOLN2 THEM6 TKT
TLE6 TMBIM1 TMC7 TMC8 TMCO4 TMEM116 TMEM140 TMEM144 TMEM150B TMEM184B TMEM40 TMEM43 TMEM44 TMEM51 TMEM63B TMEM82 TMUB2 TMX2 TNFRSF10A TNFRSF10B TNFRSF10C TNFRSF10D TNFRSF11A TNFRSF21 TNFRSF9
TNNT2 TOMM7 TOR1AIP1 TOR3A TPD52 TRABD2B TRAF4 TRIM14 TRIM24 TRIM47 TRIM50 TRIM54 TRMT44 TRPS1 TRPV2 TSKU TSPAN15 TTC12 TTLL13 TTYH1 TTYH2 TUBA8 TXNDC2 TXNDC9 TXNL4B
UBE4A UFSP1 ULBP1 ULBP2 ULBP3 UPK1A USP18 USP41P UTP6 VAV1 VEGFA VNN1 VPS18 VPS37B WDR45 WFDC2 WNT10A WNT7B XAF1 XCR1 XPNPEP2 XRRA1 XTBD1 XYLB YPEL5
YWHAQ ZBBX ZDHHC18 ZDHHC20 ZFAND2A ZFPM1 ZMIZ1 ZMPSTE24 ZSWIM5
